Structure: floor plate diencephalic region
Species: Danio rerio
Database: Alliance of Genome Resources curated wild-type expression
Description: Floor plate that is part of the diencephalon.
Identifier: ZFA:0000871
Synonyms: floorplate diencephalon
Parent terms: is a anatomical entity; is a multi-tissue structure; part of floor plate; part of diencephalon
Aspect: zebrafish anatomy

Genes expressed here (11):
- fgf8a (fibroblast growth factor 8a): (Segmentation:14-19 somites, RNA in situ)
- vasna (vasorin a): (Pharyngula:Prim-25, RNA in situ) PMID:26492970
- rap1b (RAP1B, member of RAS oncogene family): (Hatching:Long-pec, RNA in situ); (Pharyngula:High-pec, RNA in situ)
- tuba1b (tubulin, alpha 1b): (Segmentation:14-19 somites, RNA in situ)
- sb:cb101 (sb:cb101): (Segmentation:14-19 somites, RNA in situ)
- pitx2 (paired-like homeodomain 2): (Pharyngula:Prim-5, RNA in situ) PMID:15932752
- shha (sonic hedgehog signaling molecule a): (Hatching:Long-pec, RNA in situ) PMID:17318658; (Segmentation:14-19 somites, RNA in situ) PMID:15774722
- atp1b2a (ATPase Na+/K+ transporting subunit beta 2a): (Pharyngula:Prim-5, RNA in situ)
- nos2b (nitric oxide synthase 2b, inducible): (Segmentation:20-25 somites, RNA in situ) PMID:18498112
- rfx2 (regulatory factor X, 2 (influences HLA class II expression)): (Segmentation:14-19 somites, RNA in situ)
- nr4a2b (nuclear receptor subfamily 4, group A, member 2b): (Segmentation:26+ somites, RNA in situ) PMID:18822380
